GO term: heme oxidation
Species: Candida dubliniensis CD36
Database: Gene Ontology annotations
Description: The chemical reactions and pathways resulting in the loss of electrons from one or more atoms in heme.
Identifier: GO:0006788
Synonyms: haem oxidation
Parent terms: is a heme metabolic process; part of porphyrin-containing compound catabolic process
Aspect: biological process
Evidence codes: IEA electronic annotation

Genes annotated directly (1):
- HMX1 (Hmx1p): acts upstream of or within, IEA
